# PMC12486367-Supplementary_Data2.pdf-200-NFXL1_NFXL1

Organism: Homo sapiens
Source: Harmonizome dataset Rummagene Transcription Factor Associations 2026
Set type: transcription factor
Association: gene-transcription factor associations from automated text-mining of biomedical literature
Measurement: association by text-mining

Genes (59):
SLC39A10 DDX49 WDR25 LYN TMEM9B CEP57L1 PSMD14 UNC13B SPTLC1 PTPA TMEM183A AK1 ZMYM5 ADORA2A CRMP1 NOVA1 NCDN CAPN10 ZNF326 BMP2K SLIRP TAF11 CCDC120 INTS1 NDST1
CHST10 CELF2 BARX1 TMEM127 MAP7D1 FBXO17 ZNF507 SCUBE2 RTN4 CSTB ESYT2 SELPLG SLC6A14 NCOA3 STAM NMT2 SNRPF RBM41 ARHGEF18 POLR2B PHB1 MTMR1 CALU RNF145 GNAI3
TFAP2A SLC37A3 PTGIR BAZ1A FAM89B ANKRD27 TTC7B RAP1B ATP6V0D1

Study: PMC12486367
